CBL (Homo sapiens): relations recorded in MSigDB transcription factor motif sets

CBL has its expression controlled by ALX1; CBFA2T2; CBFA2T3; ELK1; ETV4; GATA1; GATA4; LEF1; POU3F2; RUNX1; SP1; STAT5A; STAT5B; STAT6; TRAF4.